ZC3H12B
Homo sapiens, miEAA, miRTarBase mature

microRNAs (53):
hsa-miR-4510, hsa-miR-6130, hsa-miR-342-3p, hsa-miR-6758-5p, hsa-miR-6842-5p, hsa-miR-519e-3p, hsa-miR-371a-3p, hsa-miR-1227-3p, hsa-miR-4266, hsa-miR-4306, hsa-miR-6127, hsa-miR-6512-3p, hsa-miR-7977, hsa-miR-608, hsa-miR-6133, hsa-miR-371b-3p, hsa-miR-6752-5p, hsa-miR-4793-3p, hsa-miR-383-3p, hsa-miR-6856-5p, hsa-miR-33b-3p, hsa-miR-6721-5p, hsa-miR-6811-3p, hsa-miR-4779, hsa-miR-6756-5p,
hsa-miR-4252, hsa-miR-7703, hsa-miR-651-5p, hsa-miR-6766-5p, hsa-miR-194-5p, hsa-miR-508-5p, hsa-miR-3123, hsa-miR-6731-5p, hsa-miR-8085, hsa-miR-654-5p, hsa-miR-4644, hsa-miR-4284, hsa-miR-6760-5p, hsa-miR-4695-5p, hsa-miR-6849-3p, hsa-miR-6720-5p, hsa-miR-541-3p, hsa-miR-766-3p, hsa-miR-4651, hsa-miR-6759-5p, hsa-miR-7110-5p, hsa-miR-1228-3p, hsa-miR-515-3p, hsa-miR-24-3p, hsa-miR-15b-3p,
hsa-miR-6129, hsa-miR-185-5p, hsa-miR-6873-5p
